Gene set: multivesicular body
Species: Homo sapiens
Database: Harmonizome dataset COMPARTMENTS Text-mining Protein Localization Evidence Scores
Description: A type of late endosome in which regions of the limiting endosomal membrane invaginate to form internal vesicles; membrane proteins that enter the internal vesicles are sequestered from the cytoplasm. (Gene Ontology, GO_0005771)
Set type: cellular component
Association: protein-cellular component associations from automated text-mining of biomedical literature
Measurement: association by text-mining

Genes (226):
VPS4A, TSG101, CHMP4A, CHMP4B, CHMP3, VPS4B, HGS, CHMP6, NEDD4L, CD63, VPS28, VTA1, FTL, FTH1, CHMP5, CHMP1A, ACP3, VPS25, CHMP2A, STAM, SNF8, VPS37A, NEDD4, VPS36, CHMP4C,
VPS37C, CHMP2B, EGFR, VPS37B, LAMP1, TFRC, TF, MARCHF11, MITD1, CBL, STAMBP, AHRR, TOM1L2, PMEL, DNAH8, USP8, PTPN23, PROS2P, CAPN7, OR2T33, PIKFYVE, TOM1L1, EEA1, PIK3C3, M6PR,
CTSD, AP1G2, AQP2, ALB, BROX, PDCD6IP, UBAP1, VGLL3, IGF2R, CD9, ROR2, AVP, TMC6, STAM2, HLA-DMA, SNX3, SCAMP1, CD164, SCAMP3, RAB27B, RAB27A, MYLIP, ANXA1, USP46, LRRK1,
SFTPC, NOTCH1, CD4, TOM1, NDFIP1, ANXA2, CHRM4, ABCA3, GTPBP6, RNF126, GPR143, LAMP2, SH3KBP1, LRSAM1, ARRDC1, CHMP7, VAC14, WWP2, LYST, LDLR, FLOT1, UBD, SNX12, PRKN, HSH2D,
SHBG, NGF, ARSH, TAMALIN, ATP12A, ATP4A, VAMP7, PSAP, TGOLN2, UPK1A, CD81, HLA-B, CEP55, NDFIP2, PACS1, CCZ1, CCZ1B, RAB34, RHOB, CAV1, GPRC5B, SFTPB, SNX31, CAV2, DSC3,
RHPN2, SELENBP1, PDGFD, AOPEP, ATP13A2, DPF1, SST, OSBP, PPP1R15B, APOE, EXPH5, CCNI, SNX16, PHF20, PGRMC1, PRNP, SF3B3, PLEKHA1, IFITM3, SPAST, CRHBP, AKAP11, TFR2, CALHM1, KIFC2,
SNX15, INS, STX7, ERBB4, CD2AP, FOLR2, ATP6V0A2, B3GNT3, VTI1B, ARAP1, CTSH, EPS15, P2RX7, VPS41, LBX1, ANKRD23, IK, FCGRT, RNF115, MFGE8, PI3, ATP2C1, TBC1D10A, PIGR, AQP3,
IRF6, ATP6V0A1, ERBB2, FOS, PRF1, ERVW-1, ANGPTL7, IFT81, ANXA8, SCGB2A1, CD209, CTSS, LRP2, ECE1, RAP2A, FOLR1, PTPN1, NSG1, PDXK, BST2, ELL, GRB2, DUSP3, ADAM10, FASLG,
RCN1, STEAP3, PLPP6, ZBTB20, CD276, MARCHF7, HSPA4, CLINT1, SERPINE2, MARCHF8, GYPC, ASGR2, GPC4, ASGR1, FUT3, RHO, TYR, STS, GLYAT, YKT6, SLC39A14, FLOT2, PPP6C, PPP3CC, ATG16L1,
VPS33A
